Phenotype: Anger
Species: Homo sapiens
Database: Human Phenotype Ontology gene annotations
Description: A state of excessive negative emotional reactivity characterized by strong feelings of hostility or antagonism typically in response to perceived provocation. It is often accompanied by physiological arousal (e.g., increased heart rate, muscle tension, or activation of the sympathetic nervous system) and expressions of blame, perceived injustice, or judgment. The experience of anger may be directed outwardly toward individuals, groups, objects, or abstract entities, or inwardly toward oneself.
Identifier: HP:0031473
Synonyms: Boiling mad; Hostile; Hostility; Pissed off
Parent terms: is a Dysregulated negative emotional state

Genes with this phenotype in their diseases (8):
- SGSM3 (small G protein signaling modulator 3): autosomal recessive intellectual developmental disorder 84 (OMIM:620401, 2/13)
- SLC2A3 (solute carrier family 2 member 3): Huntington disease (ORPHA:399, frequent)
- MSL2 (MSL complex subunit 2): Karayol-Borroto-Haghshenas neurodevelopmental syndrome (OMIM:620985, 1/4)
- NOTCH3 (notch receptor 3): autosomal recessive cerebral arteriopathy with subcortical infarcts and leukoencephalopathy 1 (OMIM:621295, 1/1)
- KDM6B (lysine demethylase 6B): neurodevelopmental disorder with coarse facies and mild distal skeletal abnormalities (OMIM:618505, 1/1)
- MECP2 (methyl-CpG binding protein 2): intellectual developmental disorder, X-linked, syndromic, Lubs type (OMIM:300260)
- ZFX (zinc finger protein X-linked): intellectual developmental disorder, X-linked, syndromic 37 (OMIM:301118, 3/18)
- HTT (huntingtin): Huntington disease (ORPHA:399, frequent)
